# Fibrocyte, Cochlea

Organism: Mus musculus
Source: CellMarker 2.0
Tissue: Cochlea
Condition: normal

Marker genes (3):
- Ca3 (carbonic anhydrase 3): experiment (PMID 34592158)
- Coch (cochlin): experiment (PMID 34592158)
- Gm525 (predicted gene 525): experiment (PMID 34592158)

Cell Ontology: CL:0000135
Papers: A cell-type-specific atlas of the inner ear transcriptional response to acoustic trauma. Cell reports 2021 (PMID 34592158)
